# positive regulation of cholesterol storage

Organism: Gallus gallus
Source: Gene Ontology annotations
Aspect: biological process
Evidence codes: IBA biological aspect of ancestor; IEA electronic annotation

Any process that increases the rate or extent of cholesterol storage. Cholesterol storage is the accumulation and maintenance in cells or tissues of cholesterol, cholest-5-en-3 beta-ol, the principal sterol of vertebrates and the precursor of many steroids, including bile acids and steroid hormones.

Genes annotated directly (1):
- SREBF2 (sterol regulatory element binding transcription factor 2): involved in, IBA

Genes annotated directly: involved in, IEA (4):
- APOB (apolipoprotein B)
- CD36 (CD36 molecule)
- LPL (lipoprotein lipase)
- SCARB1 (scavenger receptor class B member 1)

Identifier: GO:0010886
Parent terms: is a positive regulation of lipid storage; is a regulation of cholesterol storage
Regulates: positively regulates cholesterol storage
